Interleukin 17 receptor (IL17R)
Therapeutic Target Database, successful target

Gene: IL17RA; IL17RB; IL17RC; IL17RD; IL17RE
Synonyms: Interleukin-17 receptor; IL-17R; IL-17 receptor
Class: Cytokine receptor
Function: Receptor for IL17A, IL17F and, in dimer withIL17RE, for IL17C. Binds its IL17A ligand with low affinity, suggesting that additional components are involved in IL17A-induced signaling.

Drugs by highest clinical status
Approved: Brodalumab (antagonist)
Phase 2: CNTO-6785
Investigative: CAT-2200; ANA-04; NI-1401
